Cleft Soft Palate
Homo sapiens, Harmonizome dataset DisGeNET Gene-Disease Associations

Cleft of the soft palate (also known as the velum, or muscular palate) as a result of a developmental defect occurring between the 7th and 12th week of pregnancy. Cleft soft palate can cause functional abnormalities of the Eustachian tube with resulting middle ear anomalies and hearing difficulties, as well as speech problems associated with hypernasal speech due to velopharyngeal insufficiency. (Human Phenotype Ontology, HP_0000185)

Link: https://www.disgenet.org/browser/0/1/0/C0432098
Set type: disease
Association: gene-disease associations curated from genetic association studies
Measurement: genetic association by data aggregation from genome-wide association and other genetic association studies

Genes (13):
- DNAJC5 (DnaJ heat shock protein family (Hsp40) member C5)
- COTL1 (coactosin like F-actin binding protein 1)
- PLOD2 (procollagen-lysine,2-oxoglutarate 5-dioxygenase 2)
- TCOF1 (treacle ribosome biogenesis factor 1)
- SLC25A19 (solute carrier family 25 member 19)
- TGFBR2 (transforming growth factor beta receptor 2)
- GRHL3 (grainyhead like transcription factor 3)
- SNRPB (small nuclear ribonucleoprotein polypeptides B and B1)
- CALML3 (calmodulin like 3)
- DDX59 (DEAD-box helicase 59)
- SATB2 (SATB homeobox 2)
- CSRP3 (cysteine and glycine rich protein 3)
- UBB (ubiquitin B)
